Set: PMC7924267-media-12.xlsx-PanCK up-Unnamed 0
Species: Homo sapiens
Database: Enrichr library Rummagene signatures
Study: PMC7924267
Set type: gene sets mined from supplementary tables of open-access papers
Resource: https://rummagene.com/

Labelled up (92):
- ADGRD1 (adhesion G protein-coupled receptor D1)
- AGBL1 (AGBL carboxypeptidase 1)
- AGO2 (argonaute RISC catalytic component 2)
- ANKFN1 (ankyrin repeat and fibronectin type III domain containing 1)
- ARHGEF38 (Rho guanine nucleotide exchange factor 38)
- ATF3 (activating transcription factor 3)
- BCAT1 (branched chain amino acid transaminase 1)
- BMP2 (bone morphogenetic protein 2)
- BPIFB1 (BPI fold containing family B member 1)
- BRD2 (bromodomain containing 2)
- CCN2 (cellular communication network factor 2)
- CD83 (CD83 molecule)
- CIART (circadian associated repressor of transcription)
- CXCL1 (C-X-C motif chemokine ligand 1)
- CXCL2 (C-X-C motif chemokine ligand 2)
- CXCL3 (C-X-C motif chemokine ligand 3)
- DENND4A (DENN domain containing 4A)
- EDN1 (endothelin 1)
- EGR1 (early growth response 1)
- ELL2 (elongation factor for RNA polymerase II 2)
- FNDC3A (fibronectin type III domain containing 3A)
- FOS (Fos proto-oncogene, AP-1 transcription factor subunit)
- FOSB (FosB proto-oncogene, AP-1 transcription factor subunit)
- GATA6 (GATA binding protein 6)
- GEM (GTP binding protein overexpressed in skeletal muscle)
- GPAM (glycerol-3-phosphate acyltransferase, mitochondrial)
- H3C13 (H3 clustered histone 13)
- H3C14 (H3 clustered histone 14)
- H3C15 (H3 clustered histone 15)
- HDAC9 (histone deacetylase 9)
- HIVEP2 (HIVEP zinc finger 2)
- HKDC1 (hexokinase domain containing 1)
- HMCES (5-hydroxymethylcytosine binding, ES cell specific)
- IER2 (immediate early response 2)
- IFIT3 (interferon induced protein with tetratricopeptide repeats 3)
- IL1R2 (interleukin 1 receptor type 2)
- IL22RA1 (interleukin 22 receptor subunit alpha 1)
- IQCN (IQ motif containing N)
- JUN (Jun proto-oncogene, AP-1 transcription factor subunit)
- KCNA7 (potassium voltage-gated channel subfamily A member 7)
- KDM2B (lysine demethylase 2B)
- KDM6B (lysine demethylase 6B)
- KLF5 (KLF transcription factor 5)
- MGP (matrix Gla protein)
- MS4A4A (membrane spanning 4-domains A4A)
- MS4A4E (membrane spanning 4-domains A4E)
- NCOA7 (nuclear receptor coactivator 7)
- NEDD4L (NEDD4 like E3 ubiquitin protein ligase)
- NFKB1 (nuclear factor kappa B subunit 1)
- NFKBIA (NFKB inhibitor alpha)
- NFKBIZ (NFKB inhibitor zeta)
- NR1D1 (nuclear receptor subfamily 1 group D member 1)
- NR4A1 (nuclear receptor subfamily 4 group A member 1)
- NR4A3 (nuclear receptor subfamily 4 group A member 3)
- NT5C (5', 3'-nucleotidase, cytosolic)
- NUP98 (nucleoporin 98 and 96 precursor)
- OR6K3 (olfactory receptor family 6 subfamily K member 3)
- PCSK2 (proprotein convertase subtilisin/kexin type 2)
- PER1 (period circadian regulator 1)
- PGC (progastricsin)
- PHF23 (PHD finger protein 23)
- PIGA (phosphatidylinositol glycan anchor biosynthesis class A)
- PLEKHG2 (pleckstrin homology and RhoGEF domain containing G2)
- PPFIBP2 (PPFIB scaffold protein 2)
- PPP1R10 (protein phosphatase 1 regulatory subunit 10)
- PPP1R15B (protein phosphatase 1 regulatory subunit 15B)
- PROX1 (prospero homeobox 1)
- PTP4A1 (protein tyrosine phosphatase 4A1)
- PTPRN2 (protein tyrosine phosphatase receptor type N2)
- RCAN1 (regulator of calcineurin 1)
- RELL1 (RELT like 1)
- RFTN1 (raftlin, lipid raft linker 1)
- RIPK2 (receptor interacting serine/threonine kinase 2)
- SEMA4A (semaphorin 4A)
- SLC7A2 (solute carrier family 7 member 2)
- SLC7A4 (solute carrier family 7 member 4)
- SPRY4 (sprouty RTK signaling antagonist 4)
- SYNE1 (spectrin repeat containing nuclear envelope protein 1)
- TCEANC (transcription elongation factor A N-terminal and central domain containing)
- TDRD7 (tudor domain containing 7)
- TIPARP (TCDD inducible poly(ADP-ribose) polymerase)
- TLE1 (TLE family member 1, transcriptional corepressor)
- TMEM88 (transmembrane protein 88)
- TMPRSS9 (transmembrane serine protease 9)
- TNFAIP3 (TNF alpha induced protein 3)
- TWIST2 (twist family bHLH transcription factor 2)
- UBR5 (ubiquitin protein ligase E3 component n-recognin 5)
- WDR27 (WD repeat domain 27)
- WIF1 (Wnt inhibitory factor 1)
- ZBTB10 (zinc finger and BTB domain containing 10)
- ZBTB2 (zinc finger and BTB domain containing 2)
- ZFP36 (ZFP36 zinc finger CCCH-type)
